Gene set: JAK2 human kinase ARCHS4 coexpression
Species: Homo sapiens
Database: Enrichr library ARCHS4 Kinases Coexp
Set type: genes whose expression correlates most with the named gene across public RNA-seq samples
Resource: http://amp.pharm.mssm.edu/archs4

Genes (299):
ABCA7, AC013264.1, ACAP2, ACSL1, ADCY7, ADGRE1, ADGRE2, ADGRE3, ADIPOR1, AGO4, AHNAK, AKAP13, ALOX5, ALPK1, ANKRD13A, ANKRD44, AOAH, AP000769.1, APAF1, APBB1IP, APOBEC3A, APOL3, APOL6, AQP9, ARAP2,
ARHGAP25, ARHGAP26, ARHGAP27, ARHGAP30, ATM, ATP11B, ATXN7, BACH1, BAZ1A, BLTP1, BTK, BTN3A1, BTN3A3, C11orf21, C19orf38, CARD8, CASP1, CASP4, CASP8, CD1D, CD302, CD53, CD86, CDC42SE1, CDK11A,
CFLAR, CFP, CLEC12A, CLEC12B, CLEC4D, CLEC4E, CLEC7A, CMTM6, CPPED1, CR1, CREBRF, CSF2RB, CTB-133G6.1, CTD-2207O23.3, CTSS, CYBB, CYLD, CYRIB, CYTH1, CYTH4, CYTIP, DAPP1, DDX60, DDX60L, DENND3,
DMXL2, DOCK10, DOCK11, DOCK2, DOCK8, DPYD, DTX3L, E2F3P1, EHBP1L1, EMB, EPB41, EPSTI1, ERBIN, EVI2A, EVI2B, FAR2P4, FBXL5, FCER1G, FCGR1A, FCGR1BP, FCGR2C, FCN1, FGD2, FGR, FKBP15,
FLI1, FPR2, FYB1, GBP1, GBP2, GBP4, GBP5, GCA, GIMAP4, GIMAP8, GIT2, GLT1D1, GOLGA5P1, GPCPD1, GPR141, GVINP1, HACD4, HCK, HCLS1, HERC1, HLA-E, IFI16, IFI44, IFI44L, IFIH1,
IFIT3, IGF2R, IGSF6, IKZF1, IL10RA, IL17RA, IL6R, IQGAP1, IRAK3, IRF1, IRF2, ITGA4, ITGAM, ITSN2, JAK1, JAML, KAT2B, KDM7A, KIAA0040, LAPTM5, LCP1, LCP2, LILRA1, LILRB2, LILRB3,
LIPN, LNPEP, LPGAT1, LRRFIP1, LRRK2, LST1, LYN, LYST, LYZ, MAP3K1, MAP3K2, MAP3K5, MARCHF8, MARF1, MBNL1, MCL1, MCTP2, MED13L, MEFV, MEGF9, MKRN1, MNDA, MORC3, MPEG1, MS4A6A,
MS4A7, MX2, MXD1, MYCBP2, MYD88, NAIP, NAP1L4P1, NCF2, NCKAP1L, NCOA4, NIBAN1, NLRC4, NLRC5, NOD2, NPIPB9, OAS2, OGFRL1, OSBPL8, P2RY13, PARP12, PARP14, PARP8, PARP9, PARVG, PCNX1,
PHF20L1, PICALM, PIK3AP1, PIK3CG, PLBD1, PLCB2, PLEK, PLXNC1, PPM1M, PRKCB, PSTPIP2, PTPRC, PTPRE, PTPRJ, RASSF2, RASSF3, RASSF5, RBL2, RCSD1, RESF1, RIGI, RIPOR2, RNF149, RNF169, RNF213,
RP11-430H12.2, RP11-488L18.4, RP11-555K2.2, RP11-686D22.10, RP11-720N19.1, RP11-795F19.5, RSAD2, SAMD9, SAMD9L, SAMHD1, SELL, SETX, SIRPB1, SIRPB2, SLC12A6, SLC25A37, SLFN5, SMAP2, SMARCA2, SMCHD1, SNX20, SORL1, SP100, SP110, SP140,
SPATA20P1, SPG11, SPOPL, SSH2, STARD5, STAT1, STK17B, STK4, STX11, SYK, SYNE3, TAGAP, TAP1, TAP2, TCP11L2, TEP1, TET2, TFEC, THEMIS2, TLN1, TLR1, TLR2, TLR4, TLR6, TLR8,
TMEM140, TMEM14EP, TMEM154, TMEM71, TNFSF10, TRAF3IP3, TRANK1, TRAPPC10, TRIM22, TRIM38, TUT7, TXNIP, USP15, UTRN, VAV1, VCPIP1, VNN2, VPS13C, WDR26, WIPF1, XAF1, XRN1, ZDHHC4P1, ZFC3H1
